# renal osteodystrophy

Organism: Rattus norvegicus
Source: Alliance of Genome Resources disease annotations
Evidence codes: IEA electronic annotation

Decalcification of bone or abnormal bone development due to chronic KIDNEY DISEASES, in which 1,25-DIHYDROXYVITAMIN D3 synthesis by the kidneys is impaired, leading to reduced negative feedback on PARATHYROID HORMONE. The resulting SECONDARY HYPERPARATHYROIDISM eventually leads to bone disorders.

Associated genes (1):
- Pth (parathyroid hormone): marker via orthology, IEA based on PTH (Hsa)

Identifier: DOID:13068
Synonyms: Chronic kidney disease-mineral and bone disorder; CKD-MBD; renal osteodystrophies; renal rickets
Parent terms: is a rickets; is a secondary hyperparathyroidism; is a kidney disease
